# cellular response to glucose starvation

Organism: Macaca mulatta
Source: Gene Ontology annotations
Aspect: biological process
Evidence codes: IBA biological aspect of ancestor; IEA electronic annotation

Any process that results in a change in state or activity of a cell (in terms of movement, secretion, enzyme production, gene expression, etc.) as a result of deprivation of glucose.

Genes annotated directly (6):
- NUAK2 (NUAK family kinase 2): involved in, IBA; IEA
- PRKAA1 (protein kinase AMP-activated catalytic subunit alpha 1): involved in, IBA; IEA
- PRKAA2 (protein kinase AMP-activated catalytic subunit alpha 2): involved in, IBA; IEA
- PRKAG1 (protein kinase AMP-activated non-catalytic subunit gamma 1): involved in, IBA
- PRKAG2 (protein kinase AMP-activated non-catalytic subunit gamma 2): involved in, IBA
- PRKAG3 (protein kinase AMP-activated non-catalytic subunit gamma 3): involved in, IBA

Genes annotated directly: involved in, IEA (34):
- YWHAG (tyrosine 3-monooxygenase/tryptophan 5-monooxygenase activation protein gamma)
- BECN1 (beclin 1)
- STK11 (serine/threonine kinase 11)
- SESN2 (sestrin 2)
- PIK3R4 (phosphoinositide-3-kinase regulatory subunit 4)
- KICS2 (KICSTOR subunit 2)
- MYBBP1A (MYB binding protein 1a)
- FOXO3 (forkhead box O3)
- PLIN3 (perilipin 3)
- HSPA5 (heat shock protein family A (Hsp70) member 5)
- SIRT1 (sirtuin 1)
- PSENEN (presenilin enhancer, gamma-secretase subunit)
- LOC712661 (perilipin-2)
- KPTN (kaptin, actin binding protein)
- SUV39H1 (SUV39H1 histone lysine methyltransferase)
- NFE2L2 (NFE2 like bZIP transcription factor 2)
- ATF4 (activating transcription factor 4)
- MTMR3 (myotubularin related protein 3)
- RRP8 (ribosomal RNA processing 8)
- HNRNPA1 (heterogeneous nuclear ribonucleoprotein A1)
- ASNS (asparagine synthetase (glutamine-hydrolyzing))
- PIK3C3 (phosphatidylinositol 3-kinase catalytic subunit type 3)
- AXIN1 (axin 1)
- SH3GLB1 (SH3 domain containing GRB2 like, endophilin B1)
- EIF2AK3 (eukaryotic translation initiation factor 2 alpha kinase 3)
- SZT2 (SZT2 subunit of KICSTOR complex)
- IFI16 (interferon gamma inducible protein 16)
- YWHAZ (tyrosine 3-monooxygenase/tryptophan 5-monooxygenase activation protein zeta)
- SESN1 (sestrin 1)
- KAT5 (lysine acetyltransferase 5)
- ZC3H12A (zinc finger CCCH-type containing 12A)
- SESN3 (sestrin 3)
- TBL2 (transducin beta like 2)
- ITFG2 (integrin alpha FG-GAP repeat containing 2)

Identifier: GO:0042149
Parent terms: is a cellular response to starvation
